Signature: Lung_Ye01_14genes
Species: Homo sapiens
Database: GeneSigDB
Description: Table 5. Biosynthesis and metabolism genes
Tissue: Lung
Study organism: Human
Platform: Custom Oligo Array
Source paper: PMID 11678601, Table51

Genes (14):
EIF5, RPS27A, RPS17, RPS20, RPS4X, MVD, STT3A, TARS1, RPS24, RPL34, RPL21, SLC1A6, RPL41, RPL38
